Compounds and their targets, Probes & Drugs
Organism: Homo sapiens

PD179016: HSD11B1 (cellular pActivity 5.88)
PD178897: HSD11B1 (cellular pActivity 5.92)
PD218394: HSD11B1 (cellular pActivity 5.92)
CHEMBL1269273: HSD11B1 (cellular pActivity 6.0); HSD11B2 (cellular pActivity 8.54)
PD179624: HSD11B1 (cellular pActivity 6.01)
PD218046: HSD11B1 (cellular pActivity 6.07)
PD179636: HSD11B1 (cellular pActivity 6.09)
PD183714: HSD11B1 (cellular pActivity 6.12)
PD217222: HSD11B1 (cellular pActivity 6.19)
PD217248: HSD11B1 (cellular pActivity 6.3)
PD180072: HSD11B1 (cellular pActivity 6.46)
PD216929: HSD11B1 (cellular pActivity 6.6)
PD178965: HSD11B1 (cellular pActivity 6.7)
Adamantan-2-yl-piperidin-1-yl-methanone: HSD11B1 (cellular pActivity 6.7)
Adamantan-1-yl-piperidin-1-yl-methanone: HSD11B1 (cellular pActivity 6.71)
PD216920: HSD11B1 (cellular pActivity 6.78)
PD180073: HSD11B1 (cellular pActivity 6.99)
PD178882: HSD11B1 (cellular pActivity 7.0)
PD178992: HSD11B1 (cellular pActivity 7.05)
PD179003: HSD11B1 (cellular pActivity 7.12)
PD178917: HSD11B1 (cellular pActivity 7.22)
PD217577: HSD11B1 (cellular pActivity 7.72)
PD222571: HSD11B1 (cellular pActivity 7.8)
KB-74935: HSD11B1 (cellular pActivity 8.0)
INCB13739: HSD11B1 (cellular pActivity 9.1)
BI-187004: HSD11B1 (inhibitor; biochemical pActivity 7.58; drug target)
UE2343: HSD11B1 (inhibitor; biochemical pActivity 7.62); CYP2C19 (inhibitor; biochemical pActivity 5.77)
ABT-384: HSD11B1 (inhibitor; biochemical pActivity 8.05)
AZD8329: HSD11B1 (inhibitor; biochemical pActivity 8.05; cellular pActivity 8.7)
INCB13739: HSD11B1 (inhibitor; biochemical pActivity 8.49; cellular pActivity 8.96)
BMS-823778: HSD11B1 (inhibitor; biochemical pActivity 8.64; cellular pActivity 8.85; drug target)
AZD-4017: HSD11B1 (inhibitor; biochemical pActivity 8.7; cellular pActivity 8.43; drug target)
MK-0736: HSD11B1 (inhibitor; cellular pActivity 8.49; drug target)
FORMEBOLONE: HSD11B2 (inhibitor)
PD219559: HSD17B1 (biochemical pActivity 4.79); HSD17B2 (biochemical pActivity 6.52)
CHEMBL2324690: HSD17B1 (biochemical pActivity 5.17); HSD17B2 (biochemical pActivity 7.24; cellular pActivity 7.14)
PD181171: HSD17B1 (biochemical pActivity 5.79); HSD17B2 (biochemical pActivity 6.57)
PD181209: HSD17B1 (biochemical pActivity 5.86); HSD17B2 (biochemical pActivity 5.15)
PD182399: HSD17B1 (biochemical pActivity 5.91)
PD181807: HSD17B1 (biochemical pActivity 5.99)
